Gene list: UACC62
Species: Homo sapiens
Database: Harmonizome dataset CCLE Cell Line Gene Expression Profiles
Set type: cell line
Association: gene-cell line associations by differential expression of gene across cell lines
Measurement: gene expression by microarray

High expression (260):
TNP1, SNX1, SERPINA3, FARP2, LAMA4, IL13RA2, ARHGAP5-AS1, LPL, OAF, SOX5, C1QTNF3, LINC00189, DNAH9, LOC100506457, PGM1, SNRPB2, C10orf53, ANKRD54, TRIM51, C8orf48, MRGPRX4, POLR2F, SPATS1, ITIH5, PCDHB6,
LINC00326, LOXL3, NPAS1, TNS2, ART3, CIMAP1C, HCCAT5, FRMD4A, AKAP6, SPRY4, PCDHGA9, LRGUK, ALX1, WDR12, CDH20, LOC100506459, RXYLT1, PLXNB3, FAHD2A, FMOD, RPL13AP17, BEND2, ANKRD31, NHEG1, CIRBP-AS1,
C22orf23, EIF4EBP1, TAF1C, CXCL9, DAAM2, COL9A1, SPATA31F1, RNF175, GCAT, ANKS1A, ANK3, PMP2, P2RX7, DCSTAMP, GDNF, ECM1, SNAI1, SLITRK2, BIN3, PHLDB1, ASB4, ANKRD45, PCDHB15, CCDC197, ST8SIA5,
MMP16, TTLL4, WWTR1, KCNA2, AARS2, GAS7, ZNF106, FAM167B, LIMS1, FASTKD4, H2AP, CALML6, CERS1, SELENON, EIF2B2, PTPA, FGF13, SDC3, UCN2, CUBN, EIF3I, LOC100130700, ST3GAL4, ARHGEF40, RELL1,
MGP, ACP3, BBS5, GHR, NPHP1, LMLN, PFKFB4, GNS, COPB2, MMACHC, TRPM3, G6PC3, ZCCHC17, ELOA, AP2S1, TBC1D16, GAPDHS, BFSP1, BECN1, PTPN1, PDLIM4, LONRF2, GDF11, TGFA, SCARB1,
DDX56, PCDHB17P, SH2B3, PES1, CHPT1, PCDHB16, TRIM48, ST8SIA1, LOC100505841, PCDHB3, RXRG, ITIH6, APOLD1, MMP17, FOLH1, FABP7, BCAS3, ASPA, MRO, GFAP, ATP1B3, PLEKHA4, EPHA3, LRRK2, EMILIN1,
CDKL1, UFSP1, TIMM50, CSPG4, CLCN2, LOC400620, ZNF280A, H1-9P, DNAAF5, SLC45A2, CHST6, TRIM9, CHST10, SLC39A12, BAALC-AS2, EXTL1, IL1RAP, INMT, DYNLT3, SHISA4, MRPL32, PRR7, GYS1, SOD3, TBX2,
MOG, ADAM23, TRPM8, CHRNA6, LOC100506691, ARMCX5-GPRASP2, MTUS1, RLBP1, ITGB3, DNAI3, SLC27A1, ANGPT1, TYRO3, MOSMO, GGA1, PRDM7, SLC18A1, IL17B, SLAMF9, LOC100289098, CYP2A13, ATG101, FGFRL1, MYL10, RAD21-AS1,
PCBP4, ACTN2, PCDHB18P, COPA, DRC4, PRKAR1B, CNPY2, LINC00309, LDLRAP1, PLP1, FARSB, CATSPERT, ZNF593, IGSF8, SLC26A4, EGFLAM, COL9A3, LOC100289361, ITGA10, TCN1, C20orf202, PLN, RAB7A, VGF, MAD1L1,
SRM, S100A1, RNF157, SLC5A4, SORCS1, ZNF654, POLR3G, PRAME, NOL12, NCLN, SERPINE2, PLOD1, SOX10, HMGA2, PPP4R2, ARHGAP6, KIF6, ALOX15B, SRY, HMCN1, GSS, MDGA2, PI15, UROC1, TVP23C,
YPEL2, DSTYK, PITPNC1, SYTL5, ZNF697, LOC100507477, TRPV4, NUP50, S100B, SOX6

Low expression (150):
RAB33B, SLC71A1, PPA2, RCE1, AIMP1, WDR6, FAM227B, CACUL1, ANAPC16, MYH4, PWWP2A, AP3M1, KYAT3, CABLES2, TRAPPC10, TMEM41B, HINFP, UPF3A, MSMO1, TMEM52B, FRAT1, EFL1, ZRANB1, SLC38A1, TTC17,
PSMD7, TRIM8, CAMK2G, EIF4EBP2, CCNY, EZR, RTN3, BORCS7, RLN2, METTL14, SLC35A3, KIAA1614, RMND5B, BLTP1, KAT8, RAD50, TXLNB, POLD3, GPALPP1, SLC7A1, TCAIM, SIRT1, PARG, LOC145783, LRBA,
CLDN10, NT5C2, ZZZ3, LIN54, SLC10A7, LOC100507277, HNRNPH3, PHKB, MFSD8, ZNF823, ZNF700, ELF4, DMRT3, H3-4, GKAP1, TM9SF3, CCDC125, LCOR, INO80C, ICE2, FUBP1, LOC100507353, TYROBP, LOC645188, ZSCAN16,
KLHL2, UBE2D3, ARL16, LOC100294362, PRDX2, C1orf56, RBM4B, SLC68A1, TMEM200B, PCNP, TSPYL3, YTHDC1, EXOSC8, STAU2, GFI1, SLC30A4, SLC25A28, LY6H, SNRPE, KAT5, LARP1B, PSMC2, N4BP2L2, CYB5R4, RALA,
CUL2, POLR1D, TRIM40, SUSD1, OGA, KLF1, ATG9B, TBC1D10B, COG3, DLG1, MYRFL, AGL, GCLM, SEPHS1, MICU1, SIAH1, USP38, SIGLECL1, DUSP13B, ELF2, LINC02880, HADH, ZNF442, PRR14, ZFAND1,
CRYGB, ZBTB5, SMARCA5, RAB11A, PROC, CNOT8, SUPV3L1, C10orf88, DCK, MITD1, WDR44, ZNF44, UBAC1, TCAM1P, MRGPRF, SCGB2A1, HNRNPA3P1, SLC38A9, DDX50, KDM3B, ZNF518A, ZNF563, KLHL34, MED17, CFAP47
